Disease: Hepatic Insufficiency
Species: Rattus norvegicus
Database: Rat Genome Database disease ontology annotations
Description: Conditions in which the LIVER functions fall below the normal ranges. Severe hepatic insufficiency may cause LIVER FAILURE or DEATH. Treatment may include LIVER TRANSPLANTATION.
Identifier: DOID:9004250
Synonyms: Liver Insufficiency
Parent terms: is a liver disease
Child terms with annotated genes: Small-For-Size Syndrome (3); Liver Failure (163)
Evidence codes: ISO sequence orthology

Genes annotated directly (10):
- Alb (albumin): ISO from CTD PMID:30026087
- Cygb (cytoglobin): ISO from CTD PMID:30026087
- Fgf19 (fibroblast growth factor 19): ISO from CTD PMID:28673684
- Keap1 (Kelch-like ECH-associated protein 1): ISO from CTD PMID:30026087
- Mapk14 (mitogen activated protein kinase 14): ISO from CTD PMID:30026087
- Nfe2l2 (NFE2 like bZIP transcription factor 2): ISO from CTD PMID:30026087
- Nos2 (nitric oxide synthase 2): ISO from CTD PMID:30026087
- Nos3 (nitric oxide synthase 3): ISO from CTD PMID:30026087
- Rela (RELA proto-oncogene, NF-kB subunit): ISO from CTD PMID:30026087
- Tgfb1 (transforming growth factor, beta 1): ISO from CTD PMID:30026087

Further genes annotated to more specific terms (161):
Aars1, Abcb11, Abcb1b, Abcb4, Abcc2, Abo, Acadm, Alms1, Angpt2, Anp32a, Apoc2, Arg1, Asl, Ass1, Atg7, Atm, Atp7b, Bad, Brip1, Casp12, Casp3, Casp8, Casp9, Cast, Ccl2,
Ccl20, Ccl3, Ccl4, Ccl5, Cd14, Cd163, Cd74, Cdan1, Col1a2, Cps1, Csf3, Cxcl10, Dguok, Dld, Eif2ak3, Epor, Ern1, F2, F5, F7, Fabp1, Fah, Fas, Faslg, Fbp1,
Fbp2, Fga, Foxp3, Fst, G6pc1, G6pd, Gabra1, Gabrb1, Gabrg2, Galt, Gc, Gfer, Gfm1, Gfm2, Glud1, Glul, Gnb1, Gpnmb, Gpt, Gria1, Gsn, Gys2, H4c1, Hbb-b1, Hgf,
Hif1a, Hmgb1, Hmox1, Hspa8, Idh1, Ifnl3, Il10, Il18, Il1b, Il1rl1, Il1rn, Il21, Il27, Il6, Inhba, Ins1, Ins2, Insr, Kcnj10, Kit, Krt18, Krt8, Lars1, Ldha, Lep,
Lrp1, Lta, Ltc4s, Maoa, Maob, Mapk8, Mdh1, Met, Mgst2, Mir122, Mir146a, Mir221, Mir223, Mpv17, Mrpl44, Mrps22, mt-Atp8, Nars2, Nbas, Nos1, Oprm1, Orm1, Otc, Panx1, Pmm2,
Polg, Pomc, Ppp1r15a, Prkdc, Psmd11, Ptafr, Ptgs1, Ptgs2, Qdpr, Rida, Rint1, Ripk3, Rps10, Rps6, Rps9, RT1-Bb, RT1-Db1, S100b, Sco1, Scyl1, Serpinc1, Tfam, Thbd, Tlr3, Tlr4,
Tnf, Tnfrsf1a, Trmu, Tspo, Ucp2, Ugt1a1, Vars2, Vegfa, Wars2, Xbp1, Yars1
